Phenotype: delayed estrous cycle
Species: Mus musculus
Database: Mouse Genome Informatics, Mammalian Phenotype annotations of single-gene genotypes
Description: onset of the estrous cycle of females occurring at a later than expected age
Identifier: MP:0009008
Synonyms: delayed estrus cycle; delayed oestrous cycle; delayed onset of estrous cycling
Parent terms: is a abnormal estrous cycle; is a delayed sexual maturation

Genes whose perturbation gives this phenotype (6):
- Chd7 (chromodomain helicase DNA binding protein 7): Chd7<Gt(S20-7E1)Sor>/Chd7<+> PMID:21596839
- Gata4 (GATA binding protein 4): Gata4<tm1.2Wtp>/Gata4<+> PMID:21248289
- Lepr (leptin receptor): Lepr<tm1Mgmj>/Lepr<tm1Mgmj> PMID:12594516
- Magel2 (MAGE family member L2): Magel2<tm1Stw>/Magel2<+> PMID:19172181
- Polr3h (polymerase (RNA) III (DNA directed) polypeptide H): Polr3h<em2Cfe>/Polr3h<em2Cfe> PMID:30830215
- Rora (RAR-related orphan receptor alpha): Rora<sg>/Rora<sg> PMID:1590727
